Organism: Mus musculus
Source: Mouse Genome Informatics, Mammalian Phenotype annotations of single-gene genotypes

Genes whose perturbation gives this phenotype (2):
- Ncdn (neurochondrin): Ncdn<Gt(pT1Betageo)6Flo>/Ncdn<Gt(pT1Betageo)6Flo> PMID:12904583
- Vsx2 (visual system homeobox 2): Vsx2<or>/Vsx2<or> PMID:13994395

Phenotype: lacrimal gland hypertrophy
increase in the bulk size of any of the paired glands that secrete the aqueous layer of the tear film due to cell enlargement
Identifier: MP:0013454
Synonyms: hypertrophic lacrimal gland; hypertrophic lacrymal gland; lacrymal gland hypertrophy
Parent terms: is a enlarged lacrimal gland
